Organism: Xenopus laevis
Source: Xenbase phenotype annotations

Genes whose perturbation gives this phenotype (2):
- atp6v0c.L (ATPase, H+ transporting, lysosomal 16kDa, V0 subunit c L homeolog): mRNA injection PMID:21761475
- atp6v0c.S (ATPase, H+ transporting, lysosomal 16kDa, V0 subunit c S homeolog): mRNA injection PMID:21761475

Phenotype: abnormally increased volume of brain
Abnormal(ly) increased volume of brain (Temporary definition).
Identifier: XPO:0115308
